Gene set: MP_DRY_EYES
Species: Mus musculus
Database: MSigDB 2026.2.Mm, Mammalian Phenotype Ontology
Description: absence of natural or normal moisture in the eye
Exact source: MP:0001337

Members (13):
Ctnnb1, Nrtn, Gfra2, Pltp, Far2, Traf3ip2, Soat1, Chd7, Hsd3b6, Awat1, Cidea, Aqp5, Awat2
